H3K4me3 bone marrow mm9
Mus musculus, Enrichr library ENCODE Histone Modifications 2015

Set type: genes marked by a histone modification in a cell type, from ChIP-seq
Resource: http://genome.ucsc.edu/ENCODE/downloads.html

Genes (2000):
GM14548, Cstpp1, Bloc1s1, Timm22, Orc6, Phtf1, Grb14, 4933427E11Rik, Snrnp48, Cdt1, Fcmr, Gdap2, Usp8, Hdhd2, Spc24, Mfap1a, Fam241b, Zfp786, Atp7a, Ift74, B4galt7, Scyl2, Cysltr2, Gimap3, Smim30,
Rbm22, Gtf3c3, Cd320, Uvssa, H4c14, Acadm, Kti12, Mettl9, Minpp1, Brpf1, Cimip5, Thap3, Clcn6, Wrap53, Apba3, Ppara, Katnal2, Aim2, Trdmt1, 1700010I14Rik, Sumf1, Idh1, Yju2, Abcb6, Trim28,
Zfp507, Ccdc117, Ppm1e, Spart, Slc52a3, Dnajc6, Mmp28, Rexo4, Etaa1, 2310001K24Rik, Drc2, H3c6, Frat1, Ipo5, Slc12a6, Zfp13, Stard4, Hbb-b1, 2610306M01Rik, Aar2, Gm14403, Adamtsl4, Abhd14b, Gtpbp4, Hpgds,
Tfpt, Nostrin, Rnf13, Zfp458, Smpd2, Nol10, Snord104, Pawr, Ift22, Prcc, Zfp994, Mtln, Arl6ip4, Smim13, Gnai3, Eif3m, Srebf1, Bscl2, Zfp764l1, Gcsh, Ogfod3, Shisa5, Gk5, Fbxl21, Pdrg1,
Chchd2l2, Oas1b, Rdh13, Mrpl42, Tmem18, Paqr8, Polr3gl, Gnl2, Trib3, Tfcp2l1, Slc6a20a, Ppp2r5e, Tacc2, Adipor2, Skic8, Csf1, Adamts17, Zfp935, Zfp446, Agbl3, Tbc1d9, 3110070M22Rik, Aldh2, Psmg1, Pear1,
Ptger4, Nprl3, Nbdy, H2ac6, Mogat2, Rassf6, Snx32, Nhej1, Dnah7a, Gm14325, Bmi1, Zfp808, Nek5, Epha4, Zfp408, L2hgdh, Baz2b, Snord38a, Hbb-bs, Tbcb, Gtf3c6, Suz12, Zc3h11a, Pdcl3, Inafm1,
Zfp108, Itm2a, Trmt44, Lmo7, Cd27, Smc2, Septin11, Wdr74, Zfp456, Inpp5b, Rag1, Hps1, Ipo8, Trmt1, Cdca5, Noct, Nit1, Paf1, Rpe, Lrrc23, Atp5mc2, Mib1, Camta2, Etfb, Lamtor2,
Atxn10, Glod4, Kntc1, Crat, Pla2r1, Mir223, Fhit, Prkcsh, Commd1, Sat2, Srek1ip1, Dennd4a, Smkr1-ps, Adck5, Dnm1, H4c1, H3c4, Ntaq1, Rab33a, Wdr62, Klhl7, Per1, Rsph3b, Ddit4, Noazfp,
Wdr75, Maea, Spef1l, Sfpq, Aifm1, Kif5a, Msantd2, Rrp12, Cd69, Trim62, Snta1, Nectin4, Hcfc1r1, Aprt, Cptp, Rad9a, Zfp937, Dhx33, Nusap1, Abt1, Pts, Shcbp1l, Slc25a45, Rp9, Cfap210,
Uba2, Pycr1, Unc13b, Gm16861, Haus3, Cdk2, Mir760, Ganc, Eri3, Cpeb3, Akap12, Zfp933, Rbm19, Mir21a, Errfi1, Arf2, Mtrf1, Ttc4, 1810021B22Rik, Hadh, Zfp867, Asb17os, Npr1, Serpine2, Gm20257,
Gstm7, D130017N08Rik, Fntb, Glb1, Hnrnpk, Taf5, Pex11a, Lsg1, 9030404E10Rik, Tigar, Smg8, Dnajc15, Ddit3, Mfge8, Procr, Acox3, Sfrp4, Nhlrc1, Elapor2, Acad11, Stk26, Spata2l, Pi4kb, Slc33a2, Mir1905,
H2-K2, Mettl16, Eloc, Clic1, Ndufaf6, Gpr18, 1810012K16Rik, Zfp580, Gcfc2, Irak4, Sec13, 1110036E04Rik, Cep112, Gstcd, Rdh12, Armc3, 1700034P13Rik, Eef1akmt2, Mrps5, Mmgt1, Acat3, Gm17769, Lrfn4, F5, Epg5,
Vezt, Rasgrp2, Stn1, Tert, Sema6d, Thoc5, Tomm6, Cipc, Nfkb1, Sfr1, Mrpl33, Peak1, Tmem205, Zng1, Parp9, Comtd1, Alpk1, Rint1, Polq, Pdik1l, 1110038B12Rik, Layn, Apbb2, Ube3d, Smarcad1,
Fam228b, P2ry14, Cfap300, Espl1, Tfcp2, Tamm41, Mctp1, Zranb2, H2-Q4, BC052040, Naip7, Gem, Med25, Hps5, Miga1, 1600029I14Rik, Pold3, Ssr3, Ptpn22, Kcnb1, Csrnp2, Plxdc2, Vps37c, Alkbh5, Rfc1,
Dnah1, AI467606, Mcph1, Mvp, Senp1, Antkmt, Ccdc86, Cped1, Kcng3, C87436, Zfp429, Ndufs4, Pfas, Zfp945, Hoxa3, Rbm11, Ephx2, Ctu1, Gfm1, Fam13a, Fbxl17, Fasn, Tmem128, Mir762, Kdm5b,
Prkag2, Get1, Nat8f1, Rab18, Pcp4l1, Rnf227, Ggnbp1, Slc1a1, Gm13031, Camk2n1, 1700028I16Rik, Haghl, Ufsp1, Dennd4c, Vkorc1, Zfp961, Spef2, Ehmt1, Mmp11, Efna4, Tlr7, Slc38a9, Zfp748, Ulk1, Pcdhgb4,
Rarg, Por, Slc41a2, Abca8b, Slc7a8, Lat2, Ywhaq, Frmd8, Supt7l, Fkbp7, BC003331, Pop7, 4933404O12Rik, Kmo, Tmem53, Manea, D5Ertd605e, Slc2a8, Kantr, Zcchc24, Ifi47, Fbxo44, Rbak, Mrpl19, Rbbp6, Tmem201,
Gm6034, Zfp322a, Phka2, Xbp1, Snrnp70, Slc35e2, Plin3, Eya3, Glul, Hebp2, Dmac2, Bpgm, Zdhhc12, Mrpl49, Max, Slc17a9, Ndufaf1, Edc3, H4c8, Capn5, Zfp948, Snx17, Tmbim4, Ticam1, Sco1,
Eif3c, Pgghg, Lonp1, Ccr2, Npl, Zfp385a, 2500004C02Rik, Rad51d, Mpi, Tasp1, Lix1l, Tnfrsf21, Ech1, Ing4, Cldn34c1, Umps, Synj1, Stap1, Ino80c, Ppcs, Dhdds, Pik3r4, Sub1, Zfp329, Akip1,
Chchd3, Ebag9, Cdc20, Slc7a7, Cbr3, Csf3r, Mrm1, Actr3b, Gcc2, Bod1l, Rap2c, Larp4b, Tubgcp6, Prkaa1, Pwp2, Tom1l1, BC029722, Pms1, Slc7a4, Map1s, Mertk, Trmt10b, Tpd52l2, BC053749, Cog7,
Fhl4, Wrap73, Pcyt2, Usp28, Sell, 1810030O07Rik, Mapk1ip1, Sms, Ssh3, Phpt1, Lipg, Mturn, Rhbdd1, Pes1, Gmds, Mfsd6, Pxmp4, Ensa, Sv2a, Apaf1, Taf8, Gng7, Serpinb1a, Aifm3, Tnfaip6,
Nemf, Plgrkt, 9530082P21Rik, Zfr, AI429214, F2rl3, Xpo5, Rab3d, Tbce, Mterf4, Asf1b, Polr2h, St7, Pik3ap1, Lyrm7, Zfp871, Rrp1b, Map3k4, Rsph9, Zfp61, 2410004B18Rik, Uggt2, Napa, Batf, C030016D13Rik,
A930007I19Rik, Thtpa, Ly6d, Rpgrip1l, Tgm1, Zc3hav1l, Flywch2, Paip1, Ercc3, 4921536K21Rik, Tubb2a, Samd10, Emc9, Ewsr1, Rpap2, Nap1l3, Eif3f, Cand2, Kctd21, Cyp51, Kbtbd12, Pofut4, Ap1g2, Haus2, Bhlhe41,
Napb, Mrps25, Lrrc63, Vegfc, Rps6kb2, Sorcs2, Carinh, Ppie, Lactb2, Siglecg, Lrrc14, Zfp760, Serf1, Fundc1, Ldhd, Dld, Nudt5, Tomm34, Pgpep1, Castor2, Mettl13, AA388235, Nars2, Ndufv1, Mcm3, Naa16,
Pik3c3, Rasal3, Meis1, Endod1, Zfp738, Ntn4, Rrp36, Spdya, Whamm, 4930520O04Rik, A530064D06RIK, Acot4, Commd10, Pih1d1, Zfp866, Crcp, Clk4, Rufy1, Tfpi2, Slc22a4, Mre11a, 4930404I05Rik, Zfp868, Cerox1, Armcx6,
Cox11, Col5a1, Bcs1l, Ndfip1, Zfp248, Haao, Pisd, Zfp389, Ccdc28b, Zfp689, Vma22, Xrn2, Fam171b, Mctp2, Sh3bgrl2, Uqcc1, Cldn23, Mpv17l2, H2-DMb1, Armcx4, Ccar2, Il1rl2, F630206G17Rik, Snora78, Pepd,
Lmtk2, Gpt2, Klf13, Pira7, Galnt11, Blvra, Glrx2, Cdc37, Man2c1, Hs1bp3, E330020D12Rik, Aldh1a1, Gpalpp1, Dclk2, Fuom, Stpg2, Il20ra, Nrg4, Alg13, Tube1, Irf2bpl, Bst2, Rab27a, Fosl1, Bcl2l1,
Sertad4, Zbtb17, Cast, Prxl2b, Iqcc, Eif2s3x, Hint1, Spag6, Scrn2, Sco2, Pex14, Cdkal1, Cenpk, Timm9, Glmn, Zfp579, Kif24, Zfp354b, Fbxo38, Nnt, Nudt14, Zfp558, Psmd6, Znrd2, Tspo2,
Tmc7, Usp10, Gpr141, Cmc1, Myo1e, Slc38a7, Aldh16a1, Bkgd, Brd9, Fads2, Mak16, Ints9, Pip5k1b, Mmadhc, D930048N14Rik, Gm9895, Ptgfrn, Foxd2os, Plek2, H4c6, Eif3k, Cibar1, Nkapl, Flt3l, Prkn,
Zkscan16, Fanci, Vat1, Zfp820, Pcca, Dffb, Mfn1, Ttc19, Osgin1, Ercc5, Bbs7, Ppme1, Dnttip2, Scand1, Irf9, Smpdl3b, Ggcx, Chrnb1, Krcc1, Tfam, Dhrs11, Zfp239, Flad1, Mpp3, Nlrp1a,
Nxpe4, Sec14l2, Snhg10, Gm12409, Iqgap3, Rnf5, Snapc4, Glt8d1, 1600010M07Rik, Zfp93, Snx15, Nck1, G6pdx, Ptgs2, Il12rb1, Tnfrsf12a, Sack1d, Ddb1, Aldh5a1, Ago1, Zfp846, Slc29a3, Hddc3, Tmppe, Fubp3,
Eid3, Lancl1, BC003965, Alg14, Rab36, Scamp5, Il10ra, Cmtr2, Hgf, Dph6, Gabarapl1, Rad52, Cyp4f16, Hcn3, Eps15l1, Mir707, Lemd2, Ap4e1, Fam98c, Prkra, Zfp607b, Armc10, Surf6, Sde2, Fkbp3,
Atic, Nek8, Lima1, Gins1, Cdk5rap1, Tlcd5, Tmed1, Zfp133-ps, Wdr70, Grap, Gm16386, Poglut2, Spata17, Med20, Dmap1, Srd5a1, Ubn2, Gm16702, Snx2, Utp15, Mrtfb, Mrpl9, Arl3, Pigo, E2f5,
Selenow, Acox1, Pif1, Reps1, Cetn2, Il12rb2, Clpb, Tmed4, Irak1bp1, Rabggta, Reno1, Cdc25b, D430020J02Rik, Gm10549, Ddx60, Arhgdib, Ska3, Crnde, Gosr1, Chpf, AK129341, Exoc4, Taf1b, Sfswap, Srgap2,
Ppargc1a, Cd300ld, Kif11, Xaf1, Gm14326, Zfp661, Crlf2, Slbp, Padi4, 1700120C14Rik, Stard5, Slc37a1, Tjp3, Stx17, Zfp938, Adgrg6, Srgap1, Mrpl21, Alg12, Pacc1, Spag1, Mad2l1, Pelp1, Psme1, Prc1,
Cfap45, Vwa1, Ldaf1, Eif2b1, Srgn, Tspan31, Cd1d2, Casp3, Dera, Zfp442, Tal2, Mppe1, Chaserr, Vps36, BC031361, Trim15, Cdk18, Zfp976, Cops2, Phf11b, Pnrc2, Nadsyn1, Srms, Rsl1, Ift46,
Chrac1, Mks1, Pus7, Tex9, Cyp4f13, Polk, Nkiras2, Nckap1l, Bicdl2, Rbm48, Mospd3, Zfp184, Rab42, Ube2e1, Dnaja3, Trappc12, Stx18, Pyroxd1, Zfp963, Mpzl1, H2ac13, Coq7, Elmod3, Fbf1, Zbtb43,
Prmt7, Rad51ap1, Armcx1, Gtf2a1, Exosc2, Nrdc, Dph2, Arhgap35, Mapk1ip1l, Pttg1ip, Galc, Snord58b, Sned1, 2310009B15Rik, Elac2, Acer2, Zfp940, Zfp873, Fbxw8, Ilf2, Dctpp1, Toe1, Fbxl15, 4930555B11Rik, 1700037C18Rik,
Pon3, 2810429I04Rik, Mrpl15, Trim11, Osbpl7, Selenoh, Gemin6, Dipk1b, Thumpd1, Gins3, Zfp799, Dync2h1, Saal1, Foxred2, Rad23a, Khsrp, Caprin2, Nrp, Mettl28, Cfap36, St3gal6, Hdac11, Itfg2, Zkscan3, Map3k2,
BC026585, Idh3a, Bmyc, Ankrd22, Hsbp1, Ndrg4, Mirlet7i, Plekha8, Ust, Eif5a, Card11, Shmt2, Edc4, Gm17745, Irf4, Zfp712, Efl1, Ddx46, 4831440E17Rik, Arl10, Tmsb15b1, Nipsnap1, Tsn, Zfp780b, Apol8,
Hdhd3, Exosc6, Zfp113, Wdr31, Abcc5, Tnip1, Cetn3, H3c8, Tnfrsf18, Top1mt, Tmem52, Pgap2, Spats1, Ppil1, Ankrd50, Zfp964, Gsta4, Sec61g, Gpr160, Csf2ra, Nsg2, Tvp23b, Parp10, Oat, St3gal3,
Uap1l1, Magoh, Cenpu, Dhx32, Eid2, Coil, Smim26, Zfp235, Azin1, Syce2, 3110040N11Rik, Cgas, Cdpf1, Zfp266, Kif13b, Eny2, Hspbp1, Selplg, Triqk, H2ac4, Plekhb2, B3gnt7, Fbxo25, Rab1b, Ift172,
Epha7, Ttc39b, Susd1, Spdl1, Fam161b, Tgm2, Gprc5a, Ndufa10, Shcbp1, Gorab, Sh3glb2, Wdr76, Zfp229, Usp40, Tmub1, Rps27rt, Timm17b, Ccp110, Kif3c, Copg2, Jcad, Mtif3, Mettl17, Sec24d, Zfp92,
Naa25, Taf13, Hcar2, Pa2g4, Med21, Kidins220, Pola1, Pex6, Cenpp, Sephs2, Dsel, Mphosph6, Spryd4, BC005764, Ppic, Setbp1, Tmem106c, AI413582, Chd2, Nudcd3, Bspry, Cfap299, Mtfmt, Cd46, Cklf,
Prps2, Ighmbp2, Atat1, Zfp790, Ube2l6, Atp6v1a, Lzic, Dmtn, Cd101, St6galnac3, Patj, Sf3a3, Ccdc138, Trappc3, Rbm44, Taf11, Rbsn, 2900076A07Rik, Jpt1, Zfr2, Atp6v1h, Ankrd27, H2bc22, Mrpl3, Mgst1,
Pced1a, Mcat, Pus3, Gch1, Uqcrh, Smim7, Rmnd5b, Xpo1, Gm12522, Ndufv2, Tma16, Rbm26, Fzd9, Tex22, Slfn8, Snrnp27, 4921524J17Rik, Pira11, Tmsb15l, Cdc6, Naip5, Lin7b, Atp1b1, Dcbld2, Creb3l2,
Zfp869, Rubcn, Metap1, Arhgef3, Ccdc112, Fchsd1, E2f6, Tmem74, Cse1l, Pacrgl, Srprb, C230035I16Rik, Psmc5, Dnajc11, Kifc1, Polr2f, Utp25, Nt5c, Uqcrfs1, Bcl11a, Lgalsl, Atp5mj, Dock2, Golga1, Fkbpl,
Kbtbd7, Ahr, Lrrc57, Chac1, Isg20, Dag1, Abca13, Cisd1, Polr3b, Rbks, BC051142, Surf1, Plaa, Xrcc2, Rad51, Zfp597, BC021614, Arhgap28, Zswim5, Cdnf, Ipo7, Atp13a1, Zfp11, F11r, Churc1, Slc75a1,
Gm3604, Med12l, Gfod2, AV039307, Mtif2, C1ra, Surf2, Tlr4, Hs3st1, Wbp2, Matcap2, Baz1b, Usp39, Soat2, Acat2, Sgk1, F420014N23Rik, Lrp12, Mgst3, Apmap, Kif6, Pop5, Kcnip3, Abcb10, Mblac1, Znhit3,
5830416I19Rik, Cbr1, Prokr1, Dnajc2, Pfdn1, Casp4, Nr1h3, Tent5b, Vcpkmt, Tmem170b, Megf10, Gm15910, Cenpt, Fancf, Gfus, Gng8, Snrnp35, Slf1, Slc25a53, Lipt2, Dolpp1, H2-Aa, Napg, Zfp457, Paip2,
Bet1, Lilra6, 1700030J22Rik, Entrep3, 1700020N18Rik, Inava, 1700020M21Rik, Akap8l, Slc41a1, BC005561, Mir330, Dpp7, Letm2, Casp8ap2, Tmem177, Rigi, Cenpm, Eaf2, Cuedc2, Acadvl, Idh3g, Fut8, Commd2, Selenbp1, Tnfsf10,
Cox7a1, Fmr1os, Adar, Ssh1, Deptor, Gnaz, Ssh2, Gtf2ird2, Odf2l, Cenpw, Pex19, Pcdhgb6, Rnf144b, Rab11a, Nudt12, Cpne3, Pisd-ps2, Vac14, Bahcc1, Gtf2f2, Zfp1008, Hes7, Ffar4, H2-Ab1, Exosc3,
Zfp94, Asb3, Gabpb2, Rnu11, Gpr108, Foxo4, Zfp410, Kcnk5, Gstp1, Ndc1, Mcmbp, Plbd1, Snhg7, Atf6, Uba6, Synpo2, Mxra7, Copb2, Syt7, Trps1, Zfp599, Firre, Smyd3, Pdgfrb, Vdr,
Mipep, Gm10778, H2bc7, P2ry1, Cib2, Gng11, Gm5148, Fam168a, P3h2, Zswim9, Letm1, Zmynd10, Smim8, Asns, Smug1, Stat5b, Dpagt1, Cd86, Rccd1, Mrpl48, Trmt11, Sit1, Foxc2, Slc25a14, Hus1,
Tsc1, Rem1, Mybl1, Mtfp1, Zfp729a, Mrps18c, 3110001I22RIK, Akap17b, Lynx1, Shisal2b, Ajuba, Slc35f2, Dll1, 5730522E02Rik, Bbs5, Ell3, Bambi, Map7d3, Nr1h2, Cxcl10, Ssr1, Snhg4, Spint2, Fra10ac1, Ltv1,
Ada, Kansl2, Isyna1, Sppl2a, Prr14, N4bp3, Zfp865, Ndufv3, Dnaja2, Avpi1, Atp2c1, Foxp1, Tbl3, Hyal1, Zfp82, Plekhh3, Parp2, Dcps, Usp27x, Rasl2-9, Ccdc13, Mfsd1, Rras2, Ifi30, Pkd2l2,
Ncoa5, Nudt13, Camsap3, Tubb6, Pcgf6, Zpbp, Cnot9, Selenom, Zfp111, Mix23, Lman2l, Myof, Tars1, Plscr3, Endog, Snap47, Ddt, Triap1, Ankrd10, Wdtc1, Utp6, Fcer2a, Rbbp9, Trim6, Rpl4,
Pkd1l3, Zfyve1, Ddx10, Tmem71, Kif22, Ythdc1, Akr1e1, Brca2, Prxl2a, Pcbd1, Cfdp1, Zfp874b, Enpp5, Usp53, Ythdc2, Rdh11, Clec7a, Cd96, Lrpap1, Polr2i, Aldh3a2, Brme1, Inpp1, Commd4, Adcy9,
Rab29, Arhgef39, Ntn1, Zfp84, Aco1, Dyrk3, Cirbp, Plk3, Dlat, Cttnbp2nl, Lpar1, Prss57, Zfp939, Srfbp1, Bsdc1, Nupr1, Nod1, Glrp1, Qtgal, Mfn2, AV051173, Mansc1, Psma5, Mettl18, Msh2,
Arpc5l, Tial1, Riok3, Rasl11b, Gapdh, Cdc16, Ddx23, Pspc1, Ccs, Armc6, Rtl8b, Rbm15b, Hspbap1, 5730405O15Rik, Cox6b1, Cuta, Gpatch2, Cgrrf1, Yju2b, Lrif1, H2bc15, Lrrc51, Fam174c, Mir144, Rnf113a1,
Zfp563, Serpinb9, Fam89a, Mc5r, Trpc1, Rnf141, Rab22a, Fadd, Zbtb40, Nmral1, Prr13, Zfp444, Jazf1, Arl6, Vti1a, Gm16894, Peg13, Tfe3, Runx1, Ift81, Myzap, Klhl8, Tbc1d13, S100a2, Acot2,
Syap1, Ccdc39, Hbb-b2, Gpatch4, Vamp3, Prpf3, Polr2e, Cd79b, Ndufb6, Nop10, Cxcl16, B230119M05Rik, Chchd6, Dhx38, Ca13, Pmepa1, Tars3, Zfyve26, Rps27, Gca, Atf7ip, A630001G21Rik, Nfatc2, Hint3, Gpn1,
AW209491, Xpa, Dhtkd1, Slamf1, H2-M3, Slc11a1, Pira1, Gprasp3, Efcab12, Mier2, Ice2, Morc2a, Pggt1b, Dusp10, Hey1, Nqo1, Cdc42bpa, Zfp318, Ubxn4, Ccdc159, Lars1, Nipal3, Msl3l2, Il1r1, Sanbr,
Adgrg5, Tmem158, C1rl, Dhx30, Stoml2, Pygb, Fv1, Nrp2, Dym, Idh2, Il4i1b, Rab20, Tmem106a, Cpt2, Eif4enif1, Nsfl1c, FUT10, Rc3h1, 6430571L13Rik, Col27a1, 1810034E14Rik, Tshz3, Tgfbrap1, Wdr54, Rrbp1,
Icam1, Bad, Pdcd7, Zfp85, Slc35g1, Gbf1, Mlkl, Naip2, Slc10a7, Rag2, Lockd, Mrps17, Zcchc10, H2bc9, Adam8, Samd12, Acp3, Tmem221, 4933408J17Rik, Psmd12, Cox19, 1700065D16Rik, Arih1, Parg, Ufsp2,
Wdr91, Rps6kc1, Rnf217, Mir99ahg, Pcmt1, H2-Oa, Snapin, Tarm1, Tmem209, Mrpl52, 5530601H04Rik, Sesn1, Mreg, Aldh3b1, Cyp2u1, Chlsn, Fbxl3, Cyp20a1, Pgbd1, Farsb, Rps20, Epn2, Gstz1, Atg4c, Rxylt1,
Sigmar1, Rbakdn, Gjb3, Mycbpap, Gpc2, Snrnp200, C330013E15Rik, Cabcoco1, Prdm15, Stox1, Gtf2f1, 2610035D17Rik, Zfp593, Osgepl1, Slc25a17, Rbm18, Rad9b, Lyrm2, Akap8, Lipa, Shoc2, Pex2, Clpx, Alg11, Gatm,
Bbs12, Zkscan5, 5730455P16Rik, Tuba1a, Lpp, Mien1, Cyren, Hsh2d, Spry4, Pkp2, Eda, Zfp146, Slfn3, Vti1b, Wdr46, Trmt2b, Lrrc75b, Rubcnl, Nrde2, Ear2, Tap1, Ptpn18, Sgta, Gm5150, Ca12,
Sdhaf4, Mis18bp1, Bbs4, Actr1a, Mlxipl, Pank4, Cyb561d1, 2900097C17RIK, Nemp2, Mok, Smtnl2, Tmem43, Neurl3, Sec11a, Acyp2, Hscb, Akap7, Zbp1, Cwf19l2, Atp6v0b, Snw1, Pdk4, Syn1, Cyb5d2, Rab19,
Trmt10a, Sec61a2, Polr3c, Smim11, Med11, Prelid2, Ydjc, Mir700, Tmem129, AU041133, Rsl1d1, Gripap1, Cpped1, Hsd3b7, Snai1, Elmod2, Itgb5, Batf2, Prdx6, Capns1, Obi1, 1700101I11Rik, Usp31, Pak6, Zc3h8,
Zfp109, Mepce, Tep1, Bola2, Trp53bp1, Cth, Phc3, Hemk1, Ikzf3, Igsf10, Tefm, Cenpo, Nmt2, Ahdc1, Itga8, Cops5, 2410006H16Rik, Orc1, H2-T11-ps, Ercc6, Amigo1, Knl1, Thoc6, Ctss, Apex1,
Prorp, Calcrl, Txndc12, Iftap, Zfp286, Med17, Arc, Cdyl2, Rilpl2, Zkscan6, Prpf8, Ddx54, Ino80b, Abraxas1, Mlh3, Prepl, Cep72, Gpr155, Mageh1, Ifit1bl2, Il27ra, Fbxw10, Ifi27l2a, Enkd1, Csnk1g1,
Epha2, Nme6, Dusp22, Parp1, Psmd4, Zfp28, Nt5dc1, Nr4a1, Dtx1, Eed, Rwdd4a, Fchsd2, Hykk, Etv5, Snhg17, Tmem126b, Ccdc30, Cstf2, Ccnc, Trf, Tmem125, Uxt, Tfb1m, Pde7b, Tmem62,
Mfap1b, Dok3, Ptgr3, 1700012D01Rik, Gm11110, Slc25a27, Zfp251, Ndufa1, Kbtbd6, 4930523C07Rik, Megf9, Pgm1, Spata13, Aasdhppt, Amer1, Mtx3, Zkscan1, Mir5100, Mir207, Tle2, Klhdc9, Noc3l, Slc9d1, Sugp2, Zfp40,
Hsd17b2, Slc35b2, Bdp1, Mir132, Dtx4, Prpf18, LTO1, Acot1, Hid1, Ubiad1, Tgoln2, Accs, Rsad1, Gsto2, Sh3bgrl3, Ifitm3, Lmf1, Nsun3, Ipo11, Rwdd3, Tspyl2, Rpn2, Slc52a2, Lair1, Mettl15,
Dcaf1, Gvin-ps6, Cdip1, Pirb, Pcdh7, Degs1, Atg14, St6galnac4, Slamf9, Spata7, Agpat2, Rfc3, Insl6, 9530080O11Rik, Zfp459, Parp11, Ift43, Creb5, Tnrc6b, Npat, Tceal9, Dvl2, Sash3, Cap1, Rbm12b2,
Dbndd2, Esr1, Dtd2, Odad4, Kyat3, Gnptab, Cyp2d22, Itpk1, Btla, Csf2rb2, Dcun1d2, Nop2, Htra1, Itpa, Dhodh, Atox1, Slfn2, Nup62, Arf3, Faap24, Nr3c2, Gusb, A430035B10Rik, Dscc1, Kdelr3,
Ociad2, Adi1, Klrg2, Nmb, Pnp2, Med6, H2ac12, Cass4, Cep162, Zfp572, H2-Q5, Clgn, Gm16793, Pou2f2, Gpr183, Hfm1, Klhl20, Cryl1, Fbxw9, Psmg3, Gemin8, Lpxn, Kiss1r, Mospd1, Ddx59,
Nat8f4, Erap1, Ppp2r1a, T2, Sp100, Sap130, Coxfa4, Mdga1, Tec, Tmem132e, Vta1, Itgb4, Stambpl1, Ccnb2, Pira4, Atp6v1e1, Naxe, Timm10b, Etfbkmt, Poglut1, Sgsh, 1110038F14Rik, Mospd2, 4930429B21Rik, Fip1l1,
Rab5c, Tmem97, BC017643, Dnaaf4, Ndufs8, Zfp110, Zbtb21, Ca5b, Aars1, Ints1, Tmem67, Aptx, 1500011B03Rik, Slirp, Zdhhc20, Med4, Zfp850, 1810044D09Rik, Clca1, Hyal2, Paox
